increased liver catalase activity
Rattus norvegicus, Rat Genome Database, Mammalian Phenotype annotations

increase in the ability to catalyze the reaction: 2 hydrogen peroxide = O2 + 2 H2O in the liver

Identifier: MP:0014886
Synonyms: increased hepatic CAT activity
Parent terms: is a increased catalase activity; is a abnormal liver catalase activity; is a increased liver enzyme/coenzyme activity

Genes whose perturbation gives this phenotype (1):
- Gja8 (gap junction protein, alpha 8): PMID:27871290
